spondylometaphyseal dysplasia Algerian type
Danio rerio, Alliance of Genome Resources disease annotations

A spondylometaphyseal dysplasia characterized by a short trunk and severe genu valgum and that has material basis in heterozygous mutation in the COL2A1 gene on chromosome 12q13.

Identifier: DOID:0112296
Synonyms: SMDALG; spondylometaphyseal dysplasia, Schmidt type; spondylometaphyseal dysplasia with severe genu valgum
Parent terms: is a spondylometaphyseal dysplasia
Evidence codes: IEA electronic annotation

Associated genes (2):
- col2a1b (collagen, type II, alpha 1b): implicated via orthology, IEA based on COL2A1 (Hsa)
- col2a1a (collagen, type II, alpha 1a): implicated via orthology, IEA based on COL2A1 (Hsa)
